amino acid biosynthetic process
Candida parapsilosis CDC317, Gene Ontology annotations

The chemical reactions and pathways resulting in the formation of amino acids, organic acids containing one or more amino substituents.

Identifier: GO:0008652
Synonyms: amino acid anabolism; amino acid biosynthesis; amino acid formation; amino acid synthesis; cellular amino acid biosynthetic process
Parent terms: is a amino acid metabolic process; is a biosynthetic process
Child terms with annotated genes: L-ornithine biosynthetic process (1); aspartate family amino acid biosynthetic process (15); serine family amino acid biosynthetic process (7); pyruvate family amino acid biosynthetic process (4); glutamate family amino acid biosynthetic process (5)
Aspect: biological process
Evidence codes: IEA electronic annotation

Genes annotated directly: acts upstream of or within, IEA (4):
HOM2, HOM3, ARG5,6, MET6

Further genes annotated to more specific terms (26):
- ARG3 (ornithine carbamoyltransferase)
- ARG8 (acetylornithine transaminase)
- BAT21 (branched-chain-amino-acid transaminase)
- CPAR2_203640 (uncharacterized protein)
- CPAR2_213400 (cystathionine beta-lyase)
- CPAR2_300800 (uncharacterized protein)
- CPAR2_404160 (methylenetetrahydrofolate reductase (NAD(P)H))
- DFR1 (dihydrofolate reductase)
- ECM42 (glutamate N-acetyltransferase)
- GLT1 (glutamate synthase (NADH))
- HOM6 (homoserine dehydrogenase)
- ILV2 (acetolactate synthase catalytic subunit)
- ILV3 (dihydroxy-acid dehydratase)
- LEU42 (Leu42p)
- LYS1 (saccharopine dehydrogenase (NAD+, L-lysine-forming))
- LYS12 (homoisocitrate dehydrogenase)
- LYS2 (L-aminoadipate-semialdehyde dehydrogenase)
- LYS21 (homocitrate synthase)
- LYS22 (Lys22p)
- LYS4 (homoaconitate hydratase)
- LYS9 (saccharopine dehydrogenase (NADP+, L-glutamate-forming))
- MET15 (bifunctional cysteine synthase/O-acetylhomoserine aminocarboxypropyltransferase)
- MET2 (homoserine O-acetyltransferase)
- SHM1 (glycine hydroxymethyltransferase)
- SHM2 (glycine hydroxymethyltransferase)
- SNZ1 (pyridoxine biosynthesis protein)
